Organism: Mus musculus
Source: Gene Ontology annotations
Aspect: biological process
Evidence codes: IDA direct assay; IGI genetic interaction; IMP mutant phenotype

Genes annotated directly (5):
- BC028528 (cDNA sequence BC028528): acts upstream of or within, IDA PMID:29999589; IMP PMID:29999589
- Lgr4 (leucine-rich repeat-containing G protein-coupled receptor 4): acts upstream of or within, IGI with Lgr5 (occurs in metanephros) PMID:24680895
- Lgr5 (leucine rich repeat containing G protein coupled receptor 5): acts upstream of or within, IGI with Lgr4 (occurs in metanephros) PMID:24680895
- Mef2c (myocyte enhancer factor 2C): involved in, IMP PMID:20181743
- Mtss1 (MTSS I-BAR domain containing 1): involved in, IMP PMID:20181743

GO term: epithelial cell proliferation involved in renal tubule morphogenesis
Any epithelial cell proliferation that is involved in renal tubule morphogenesis.
Identifier: GO:2001013
Parent terms: is a epithelial cell proliferation; part of renal tubule morphogenesis
